Organism: Bos taurus
Source: Gene Ontology annotations
Aspect: biological process
Evidence codes: IBA biological aspect of ancestor; IEA electronic annotation; ISS sequence or structural similarity

Genes annotated directly (9):
- SLFN14 (schlafen family member 14): involved in, IBA; IEA
- YTHDF2 (YTH N6-methyladenosine RNA binding protein F2): involved in, ISS; IEA
- DXO (decapping exoribonuclease): involved in, ISS
- SND1 (staphylococcal nuclease and tudor domain containing 1): involved in, IBA; IEA
- AGO3 (argonaute RISC catalytic component 3): involved in, IEA; ISS
- RIDA (reactive intermediate imine deaminase A homolog): involved in, ISS; IBA; IEA
- NUDT12 (nudix hydrolase 12): involved in, ISS
- ZFP36 (ZFP36 ring finger protein): involved in, ISS
- NUDT16 (nudix hydrolase 16): involved in, IEA; ISS; IBA

Genes annotated directly: involved in, IEA (13):
PARN, ZFP36L2, NANOS2, ZC3H12A, MTDH, CNOT9, METTL16, EXOSC9, PNPT1, EXOSC3, DCP2, CNOT3, SKIC2

Genes annotated directly: involved in, IBA (5):
- ANGEL1 (angel homolog 1)
- ANGEL2 (angel homolog 2)
- CNOT10 (CCR4-NOT transcription complex subunit 10)
- DIS3L2 (DIS3 like 3'-5' exoribonuclease 2)
- DIS3L (DIS3 like exosome 3'-5' exoribonuclease)

Further genes annotated to more specific terms (69):
- XRN2 (5'-3' exoribonuclease 2)
- SKIC3 (SKI3 subunit of superkiller complex)
- PNRC1 (proline rich nuclear receptor coactivator 1)
- MAGOH (mago homolog, exon junction complex subunit)
- A0AAA9RYL9
- LSM4
- DIS3 (DIS3 homolog, exosome endoribonuclease and 3'-5' exoribonuclease)
- ZCCHC7 (zinc finger CCHC-type containing 7)
- EXOSC2 (exosome component 2)
- PABPN1L (PABPN1 like, cytoplasmic)
- PYM1 (PYM homolog 1, exon junction complex associated factor)
- PELO
- TESK1 (testis associated actin remodelling kinase 1)
- PNRC2 (proline rich nuclear receptor coactivator 2)
- UPF2
- N4BP2 (NEDD4 binding protein 2)
- TENT2 (terminal nucleotidyltransferase 2)
- F1MLM3
- MRTO4 (MRT4 homolog, ribosome maturation factor)
- DHX34 (DExH-box helicase 34)
- PDE12 (phosphodiesterase 12)
- TUT1 (terminal uridylyl transferase 1, U6 snRNA-specific)
- CNOT7 (CCR4-NOT transcription complex subunit 7)
- PNLDC1 (PARN like ribonuclease domain containing exonuclease 1)
- PDE6C (phosphodiesterase 6C)
- DCP1B
- SKIC8 (SKI8 subunit of superkiller complex)
- SMG1
- EDC3
- MTPAP (mitochondrial poly(A) polymerase)
- MAGOHB (mago homolog B, exon junction complex subunit)
- SMG8
- PABPC1L (poly(A) binding protein cytoplasmic 1 like)
- LSM7
- NCBP2 (nuclear cap binding protein subunit 2)
- SMG6
- PAN3 (poly(A) specific ribonuclease subunit PAN3)
- UPF3B
- EIF4A3 (eukaryotic translation initiation factor 4A3)
- HNRNPM (heterogeneous nuclear ribonucleoprotein M)
- RC3H1 (ring finger and CCCH-type domains 1)
- UPF3A
- CTIF (cap binding complex dependent translation initiation factor)
- LOC132342969 (regulator of nonsense transcripts 3A-like)
- SUPV3L1 (Suv3 like RNA helicase)
- EXOSC8 (exosome component 8)
- XRN1 (5'-3' exoribonuclease 1)
- PATL1
- EDC4
- CSDE1 (cold shock domain containing E1)
- EXOSC10 (exosome component 10)
- RC3H2 (ring finger and CCCH-type domains 2)
- EXOSC5 (exosome component 5)
- UPF1 (UPF1 RNA helicase and ATPase)
- DCPS (decapping enzyme, scavenger)
- DDX5 (DEAD-box helicase 5)
- LSM1
- EXOSC4 (exosome component 4)
- THRAP3 (thyroid hormone receptor associated protein 3)
- DCP1A
- PAN2 (poly(A) specific ribonuclease subunit PAN2)
- EIF3E (eukaryotic translation initiation factor 3 subunit E)
- CNOT1 (CCR4-NOT transcription complex subunit 1)
- SAMD4B (sterile alpha motif domain containing 4B)
- PATL2 (PAT1 homolog 2)
- HBS1L (HBS1 like translational GTPase)
- NBDY (negative regulator of P-body association)
- NCBP1 (nuclear cap binding protein subunit 1)
- SMG9

GO term: mRNA catabolic process
The chemical reactions and pathways resulting in the breakdown of mRNA, messenger RNA, which is responsible for carrying the coded genetic 'message', transcribed from DNA, to sites of protein assembly at the ribosomes.
Identifier: GO:0006402
Synonyms: mRNA breakdown; mRNA catabolism; mRNA degradation
Parent terms: is a RNA catabolic process; is a negative regulation of gene expression; is a mRNA metabolic process
Child terms with annotated genes: nuclear-transcribed mRNA catabolic process (78); mitochondrial mRNA catabolic process (3); polyadenylation-dependent mRNA catabolic process (1); polyuridylation-dependent mRNA catabolic process (2)
